Organism: Sus scrofa
Source: Gene Ontology annotations
Aspect: biological process
Evidence codes: IEA electronic annotation; ISS sequence or structural similarity

Genes annotated directly (2):
- LRP2 (LDL receptor related protein 2): involved in, IEA; ISS
- SLC46A1 (solute carrier family 46 member 1): involved in, IEA

GO term: folate import across plasma membrane
The directed movement of folic acid from outside of a cell, across the plasma membrane and into the cytosol.
Identifier: GO:1904447
Synonyms: folate import into cell
Parent terms: is a import across plasma membrane; is a folate transmembrane transport
